# monocarboxylic acid biosynthetic process (GO:0072330)

Organism: Caenorhabditis elegans
Source: WormEnrichr library GO Biological Process AutoRIF
Set type: genes linked to the term through PubMed papers that mention both

Genes (9):
aak-2 catp-6 daf-18 gem-1 gon-2 hsf-1 pha-4 sir-2.1 slcf-1
